Organism: Homo sapiens
Source: Enrichr library GWAS Catalog 2025
Set type: genes mapped to variants associated with a trait
Resource: https://www.ebi.ac.uk/gwas

Genes (11):
EXOC2, MSI2, HSPA12A, AKAP1, ASIP, PPARGC1B, RAB11FIP2, TYR, IRF4, MC1R, BNC2

Gene set: FRECKLES
